Gene list: LINC02415
Species: Homo sapiens
Database: Enrichr library lncHUB lncRNA Co-Expression
Set type: genes whose expression correlates most with the named gene across public RNA-seq samples
Resource: https://amp.pharm.mssm.edu/lnchub/

Genes (100):
- ACRBP (acrosin binding protein)
- ADIG (adipogenin)
- AKAP10 (A-kinase anchoring protein 10)
- AKT2 (AKT serine/threonine kinase 2)
- ALKBH5 (alkB homolog 5, RNA demethylase)
- ANKRD53 (ankyrin repeat domain 53)
- ATPAF2 (ATP synthase mitochondrial F1 complex assembly factor 2)
- B9D1 (B9 domain containing 1)
- BMP8A (bone morphogenetic protein 8a)
- BTG4 (BTG anti-proliferation factor 4)
- C16orf46 (chromosome 16 open reading frame 46)
- C16orf89 (chromosome 16 open reading frame 89)
- C22orf39 (chromosome 22 open reading frame 39)
- CDRT15L2 (CMT1A duplicated region transcript 15 like 2)
- CITED2 (Cbp/p300 interacting transactivator with ED-rich tail 2)
- COPS3 (COP9 signalosome subunit 3)
- COX10 (cytochrome c oxidase assembly factor heme A:farnesyltransferase COX10)
- CPQ (carboxypeptidase Q)
- DIO1 (iodothyronine deiodinase 1)
- DIO2 (iodothyronine deiodinase 2)
- DRG2 (developmentally regulated GTP binding protein 2)
- DUSP19 (dual specificity phosphatase 19)
- ELAC1 (elaC ribonuclease Z 1)
- ELAC2 (elaC ribonuclease Z 2)
- ELMO1 (engulfment and cell motility 1)
- FAM167A (family with sequence similarity 167 member A)
- FLII (FLII actin remodeling protein)
- FOXE1 (forkhead box E1)
- GAL3ST3 (galactose-3-O-sulfotransferase 3)
- GID4 (GID complex subunit 4 homolog)
- GNA14 (G protein subunit alpha 14)
- GRIN2C (glutamate ionotropic receptor NMDA type subunit 2C)
- HHEX (hematopoietically expressed homeobox)
- HIRA (histone cell cycle regulator)
- HRCT1 (histidine rich carboxyl terminus 1)
- ID4 (inhibitor of DNA binding 4)
- IFTAP (intraflagellar transport associated protein)
- IL11RA (interleukin 11 receptor subunit alpha)
- INAFM2 (InaF motif containing 2)
- IPCEF1 (interaction protein for cytohesin exchange factors 1)
- ITGB1BP2 (integrin subunit beta 1 binding protein 2)
- IYD (iodotyrosine deiodinase)
- KCNH2 (potassium voltage-gated channel subfamily H member 2)
- KHDRBS2 (KH RNA binding domain containing, signal transduction associated 2)
- LMO1 (LIM domain only 1)
- LRRC2 (leucine rich repeat containing 2)
- MAPK7 (mitogen-activated protein kinase 7)
- MATN2 (matrilin 2)
- MED9 (mediator complex subunit 9)
- MIEF2 (mitochondrial elongation factor 2)
- MPPE1 (metallophosphoesterase 1)
- MTCH1 (mitochondrial carrier 1)
- MYOCD (myocardin)
- NATD1 (N-acetyltransferase domain containing 1)
- NMUR1 (neuromedin U receptor 1)
- NPM2 (nucleophosmin/nucleoplasmin 2)
- NT5M (5',3'-nucleotidase, mitochondrial)
- OBSL1 (obscurin like cytoskeletal adaptor 1)
- OR2T8 (olfactory receptor family 2 subfamily T member 8)
- OR2W3 (olfactory receptor family 2 subfamily W member 3)
- OTOS (otospiralin)
- PAX8 (paired box 8)
- PEF1 (penta-EF-hand domain containing 1)
- PRDM11 (PR/SET domain 11)
- PRPSAP2 (phosphoribosyl pyrophosphate synthetase associated protein 2)
- PRTG (protogenin)
- PTGES3L (prostaglandin E synthase 3 like)
- RILPL1 (Rab interacting lysosomal protein like 1)
- RIOX2 (ribosomal oxygenase 2)
- RNF112 (ring finger protein 112)
- RNF216 (ring finger protein 216)
- RPTOR (regulatory associated protein of MTOR complex 1)
- RSPH6A (radial spoke head 6 homolog A)
- SDC2 (syndecan 2)
- SELENOV (selenoprotein V)
- SLC25A29 (solute carrier family 25 member 29)
- SLC26A4 (solute carrier family 26 member 4)
- SLC26A7 (solute carrier family 26 member 7)
- SNTA1 (syntrophin alpha 1)
- SORBS2 (sorbin and SH3 domain containing 2)
- SPACA5 (sperm acrosome associated 5)
- SPACA5B (sperm acrosome associated 5B)
- STX8 (syntaxin 8)
- SYTL3 (synaptotagmin like 3)
- TAGLN (transgelin)
- TBX22 (T-box transcription factor 22)
- TEX38 (testis expressed 38)
- TG (thyroglobulin)
- TMEM11 (transmembrane protein 11)
- TOM1L2 (target of myb1 like 2 membrane trafficking protein)
- TOP3A (DNA topoisomerase III alpha)
- TPO (thyroid peroxidase)
- TRIM58 (tripartite motif containing 58)
- TRMT9B (tRNA methyltransferase 9B (putative))
- TSHR (thyroid stimulating hormone receptor)
- TXNL1 (thioredoxin like 1)
- ULK2 (unc-51 like autophagy activating kinase 2)
- WSCD2 (WSC domain sialate O sulfotransferase 2)
- ZMAT4 (zinc finger matrin-type 4)
- ZNF804B (zinc finger protein 804B)
